# hsa-miR-3181

Organism: Homo sapiens
Source: Enrichr library TargetScan microRNA 2017
Set type: predicted targets of a microRNA
Resource: http://www.targetscan.org/

Genes (475):
YWHAH-AS1, PIK3C2B, TOLLIP, ICAM2, CELSR1, GREM2, RARA, PLVAP, PLA2G2F, STK32B, SLC9A8, POU2F2, TSC1, TEN1, FAM43B, C19orf47, MAGI2, ZFYVE1, CDK5, AGPAT3, ANKRD33B, HBM, PPAN, GID4, KIF24,
SPATA2, HOXD3, RASL10B, ITGAX, CBX6, BRF1, TXNDC16, B3GAT1, AFAP1, COX19, SPRED3, ZNF764, COL4A3, SNX1, C3orf62, RPP30, ITPK1, ARFGAP1, RAB37, CCM2L, CTXN1, CABLES1, TMEM79, LRCH2, EIPR1,
WDR45B, FZD1, MTCL1, SLCO4C1, BATF2, CCDC97, TMEM62, TTLL6, WWC2, JRK, KIAA0319L, GPRIN1, MAPKAPK3, HNF4A, GLS, IRX2-DT, PPAN-P2RY11, IL27, GPR88, MYL11, ZBTB6, ECHS1, KDM7A, TRMU, KCNG1,
CITED4, RAB28, LMTK2, TET3, CDH15, KRT80, PAGR1, HSPA5, FCGRT, COMT, PLPPR2, LIPE, IGSF1, MCHR1, CYS1, PDGFRB, MAP2K7, SACK1H, CELF2, LGI3, HIPK1, CAMKK1, ZNF516, AKIRIN1, PVR,
SLC34A1, SLC12A6, STIMATE-MUSTN1, TNS3, PRKN, PPM1F, MUC20, RIN3, COL8A2, ASCL1, HTRA3, ZNF747, SOX11, GPSM1, UNC5A, SSTR3, PRKAR1B, FAIM2, POU2F1, SAP30L, DIP2B, IQSEC3, DRC10, SPEF1, AAR2,
TCEANC2, CBX4, CLXN, TMEM54, HNF1A, MFAP5, MMAB, SLC46A1, ZFP36L2, SRXN1, RBFA, RASL12, A4GALT, RAF1, MAPK8IP3, PTPRS, ZNF704, FEM1A, ANAPC2, CRAT, TCL1B, MLLT1, LHFPL2, ADISSP, SAE1,
CLDN1, PAX2, ATN1, TEX22, SPOP, SLC6A19, ATG7, LEPR, ACP5, ARHGEF7, LINC03040, VXN, TAB1, PHETA1, EFNA2, TRIM40, ZNF618, ABHD8, IRF5, GFAP, TPPP, ADAMTS6, C5AR1, NOVA2, PLD3,
RAB11B, SESN2, LSM7, MYH9, EMC10, ITIH5, DCP1A, TMEM97, RBM23, TFCP2L1, ANTXR1, RCOR1, GATA4, SH3PXD2A, CPTP, IRS2, SNX29, PLEKHG4B, DNAJC27, NLE1, ST3GAL1, SPSB4, NLGN3, BSG, SYNRG,
MDK, KCNJ12, CLDN5, KDM6B, ADGRG3, NRL, KRT37, NXF1, GDNF, HPN, STS, UCN2, HES5, ZC3H4, ZNF777, FLRT2, FIMP1, KIF3C, TRIM62, TMEM235, SETD4, MAFG, RRN3, GLI2, KLHL25,
MLEC, PRRG2, CDCA7, TNFRSF11A, ZBTB2, PITPNM1, DIO2, P2RX4, FBXL16, RP1L1, TRIM67, ZBTB7A, AK1, FAM89B, KCNC1, SELENOI, KCNJ9, SHISAL1, HLA-DOB, TLL2, CARD6, PHF2, TMPRSS3, CRTAP, NFIA,
TMEM201, PDE1A, VGF, SOST, OLFML3, MUSTN1, HEPACAM, RAB31, CDC14B, GNPTAB, AGMAT, HIPK2, SLA, SCN4A, MECP2, UBAC1, IER2, ACAP3, ABTB3, OTULINL, BUD31, ATP9B, PAX7, TRAF3, FOXL1,
TYROBP, SOX12, GRIN2A, P4HTM, NCS1, SYNGR1, FOXL2, PARVG, SNX8, ELOVL7, HS6ST1, FBXO36, WDR33, DAPK3, HLA-DQA1, ATP5MF, TAPBP, GJD3, RABL6, ECSIT, GRIN2D, ZNF707, HRH3, MASP1, SCARA3,
CARD11, DGCR2, PLEKHG5, SREBF1, CADPS, TENT5B, HNF1B, SDHAF1, C1QTNF8, EP400, DGKD, APBB2, GYG2, CALCOCO2, UBQLN4, STUM, SLC6A17, GLG1, MORN5, ATP2B3, OSBPL10, AKT2, MID1IP1, METAP1D, MRE11,
CARD14, TRIM26, GATA3, ALDH3B1, CHRNG, KCP, KCNK2, SCRT1, CNN2, L1CAM, MOB3A, AQP2, VPS37D, PSAPL1, FAHD2B, KCNJ5-AS1, CLSTN1, H2AZ2, PSD, ZNF467, IDH3A, PSME3IP1, FBXL18, LYNX1, PRM2,
CSNK1E, LCN2, RGS11, TLX3, RASSF7, ARHGAP35, NADK, MAPT, IGFBP5, GPR153, NRXN2, MYO5A, KCTD2, RTN2, LRP5L, POMT2, CPS1, IL17REL, TPRG1, AWAT2, GPD1, TBC1D30, USP31, FAM3C, C1orf159,
AMIGO3, SSH1, NTNG2, PDLIM7, ATG16L2, GLB1L2, FBXW5, CPLX1, KCNS1, CARHSP1, LZTS1, SLC37A2, LCN10, SEPTIN5, MXD3, RTF2, DISP2, IER5, COL9A3, VPREB1, SAR1B, MFSD2A, FFAR3, NUDCD3, DNAJB2,
ADAP1, ATP2A3, NKAIN4, WDR18, RAPGEF5, RALGPS1, INO80D, PPP1R3C, XYLT2, SIAE, FHIP2B, UNK, TBC1D13, GGCX, CHST13, TCF7L1, ABR, UGT3A1, DENND1A, CDX2, BCL11B, UBR7, SNAI1, PMP22, FGFR3,
SLC22A23, ASB13, AXIN2, ARVCF, CCDC86, SLC44A2, MROH6, ZSCAN10, DNAJC11, ADCY1, LPCAT1, NSD2, CSK, HPCA, C1orf226, ASCL4, ADARB2, KDELR1, NKD1, NF2, TPCN1, ZNF445, DGKQ, VWA3B, PNKD,
ZNF202, LRATD1, PITPNM2, GRID1, IGDCC3, MMP2, GABRA2, P2RY11, MKNK2, GCDH, CD300LD-AS1, SCN4B, NEDD4L, SLC12A5, ADARB1, HOXA4, NDUFC2, APOL4, ATG9A, GYPE, PPP2R2D, ARRDC5, DSC2, MRAP, SHC1
